ZNF66 (zinc finger protein 66)
Homo sapiens, ChEA3, GTEx co-expression library

Content: the 300 genes whose expression follows the factor's most closely across GTEx samples

Co-expressed genes (300):
ZNF90, ZNF93, TMPO, RFC5, PHF6, PIK3CD-AS2, ALG10B, ATAD5, ALG10, NKAPP1, NONO, MIS18BP1, RFC3, ZNF737, EIF2S3, MRE11, ZNF765, RAD18, ZNF257, NPM1, ZCCHC7, ZNF430, SLX4IP, ZC3HAV1L, ZNF852,
ZNF224, ZNF724, LINC00908, SLC25A17, HNRNPA1, NPAT, RPS3, RBMX, EED, MCM2, IRF4, ZNF878, EIF3M, TTF2, TOPBP1, ZNF714, BORA, RPL5, NUP205, BTLA, TIFA, FAM111B, RACK1, XRCC5, MCM5,
KHDRBS1, UBL7-DT, ZNF625, PI4K2B, RPS8, LY75, RPL7A, HNRNPD, MASTL, RPS2, PAX5, IKZF3, FBXO5, RPL4, RPL13A, APOBEC3F, RPL23A, HCG25, RUMY4, TLR7, GLYATL1B, SRSF10, CLECL1, EDRF1-AS1, PROX2,
RPL3, RUMY2, NUP160, MKI67, PRIM1, PFAS, WDHD1, PLEKHG7, SINHCAF, RAD54B, NCAPD2, ZNF26, ZNF45, RPLP0, TNFRSF13B, ZNF813, GINS4, TCF19, FANCB, DGUOK-AS1, BFSP2, CEPT1, TENT2, MCM3, ANAPC1,
USP48, CD70, MOB1A, CLEC17A, STX18-AS1, SLAMF1, XRCC2, RPL23, WDR76, FFAR1, GUSBP2, APEX1, RPL10, CTDSPL2, NCOA3, ZNF701, ESCO2, HAUS1, P2RY10, HELLS, NUSAP1, SCAF11, BRCA2, ZNF292, TRIM34,
POU2AF1, ITGA4, SF3B3, TP53, RPL36A, SLAMF7, LINC01694, TNFRSF8, GCSAM, RPL26, MIR155HG, GPR15, LINC01572, RPS15A, ALG1L2, PCNA, CD40, SASS6, RPS3A, ERCC6L, ZNF718, ZNF850, EEF1A1, IKZF2, RUMY1,
SEC14L1P1, PPAT, PRPF40A, AP1S3, ZNF107, EIF3D, MCOLN2, CD80, QTRT2, FAM111A-DT, LMNB1, FBL, XXYLT1-AS2, FCER2, LGALS14, H4C16, DCLRE1C, OAS2, E2F7, POLE2, CD48, NDC1, ZGRF1, IL21R, EDEM1,
RPS6, EIF4B, UBR5, TLR10, CENPC, RRM2, TMEM243, ZNF699, LINC01307, TNFRSF17, POLQ, CPZ, UBXN7, ZNF136, LPXN, CENPI, RAD51AP1, SGO1, RPL30, NFKB1, SCARNA9, ZNF665, ZNF669, LSM8, EIF3H,
RPL32P3, SIGLEC11, ZNF695, OGFRP1, SPN, FUBP1, SMC5, MIR3142HG, BUB3, CDK12, STAP1, ZNF845, MITD1, RPS7, EIF3E, ZNF557, RPS18, CDC23, ZNF816, RPS4X, ZNF318, RFC1, ZNF726, EXO1, FIGNL1,
SART3, KIF20B, RBM12, PRR11, ZNF417, ANKRA2, CD226, POP1, MSH6, FCRLA, SERPINE3, TCL1A, RPL12, AQR, PRRC2C, NAT10, CENPK, SUZ12, IFIH1, EXOSC2, ZNF207, IRAG2, BCLAF1, MTFR2, DSCC1,
RPS23, EBI3, LNPEP, ZNF180, SHPRH, ZNF225, AURKB, ZNF619, STAT1, TYMS, TEC, SNHG3, BRWD3, ZNF264, TGIF2, TNF, FIRRM, TNFSF11, IL23R, ZNF525, GTF3C2, SNORD17, SNORA62, LINC01215, SLC10A7,
WDFY4, POLD1, SNRPE, RPL11, RPL22, RAD51B, SPC25, TAF1A, PLCG2, MCM10, NUP153, PVT1, TMPPE, CD22, SLC30A6, UBE2J1, LIG1, MIR5195, MEX3A, KLHDC8A, CLEC2D, ZNF736, KIFC1, FDXACB1, TGS1
